# PHENYLARSONIC ACID

Organism: Homo sapiens
Source: Probes & Drugs

Targets (9):
- CA: biochemical pActivity 9.11
- CA14 (carbonic anhydrase 14): biochemical pActivity 4.08
- CA15: biochemical pActivity 4.17; cellular pActivity 4.17
- CA2 (carbonic anhydrase 2): biochemical pActivity 10.17
- CA4 (carbonic anhydrase 4): biochemical pActivity 6.06
- CA6 (carbonic anhydrase 6): biochemical pActivity 7.86
- CA7 (carbonic anhydrase 7): biochemical pActivity 4.9
- CA9 (carbonic anhydrase 9): biochemical pActivity 4.26
- NCE103: biochemical pActivity 4.01
